# RPL6B

Organism: Saccharomyces cerevisiae
Source: YeastEnrichr library PPI Hubs BioGRID 2018
Set type: interaction partners of the named gene

Genes (63):
- PUF2 (Puf2p)
- UBC
- MPE1 (cleavage polyadenylation factor subunit MPE1)
- RNA14 (cleavage polyadenylation factor subunit RNA14)
- RRP15 (rRNA-processing protein RRP15)
- GIS2 (mRNA-binding translational activator GIS2)
- PWP2 (snoRNA-binding rRNA-processing protein PWP2)
- RQC1 (Rqc1p)
- UBP13 (ubiquitin-specific protease UBP13)
- MRT4 (ribosome assembly factor MRT4)
- RPB3 (DNA-directed RNA polymerase II core subunit RPB3)
- DSN1 (MIND complex subunit DSN1)
- NAB2 (mRNA-binding protein NAB2)
- SBP1 (Sbp1p)
- BRE5 (Bre5p)
- RAI1 (decapping nuclease)
- MIS1 (trifunctional formate-tetrahydrofolate ligase/methenyltetrahydrofolate cyclohydrolase/methylenetetrahydrofolate dehydrogenase MIS1)
- NAF1 (RNA-binding snoRNP assembly protein)
- SPB4 (ATP-dependent RNA helicase SPB4)
- RVB1 (RuvB family ATP-dependent DNA helicase pontin)
- RPN11 (proteasome regulatory particle lid subunit RPN11)
- RKR1 (ubiquitin-protein ligase RKR1)
- CPR6 (peptidylprolyl isomerase CPR6)
- BFR1 (Bfr1p)
- HCA4 (RNA-dependent ATPase HCA4)
- SSA1 (Hsp70 family ATPase SSA1)
- MLP2 (Mlp2p)
- RRP17 (rRNA-processing protein RRP17)
- RPD3 (histone deacetylase RPD3)
- MAK21 (RNA-binding ribosome biosynthesis protein MAK21)
- SLA1 (cytoskeletal protein-binding protein SLA1)
- RLP7 (Rlp7p)
- FIN1 (Fin1p)
- NOP4 (mRNA-binding ribosome biosynthesis protein NOP4)
- SCP160 (Scp160p)
- PAT1 (deadenylation-dependent mRNA-decapping factor PAT1)
- TMA46 (translation machinery-associated protein TMA46)
- REF2 (RNA-processing protein REF2)
- SUP35 (translation termination factor GTPase eRF3)
- LSM1 (Lsm1p)
- SNF1 (AMP-activated serine/threonine-protein kinase catalytic subunit SNF1)
- CDC28 (cyclin-dependent serine/threonine-protein kinase CDC28)
- TOM1 (E3 ubiquitin-protein ligase TOM1)
- RPF2 (rRNA-binding ribosome biosynthesis protein RPF2)
- APL2 (Apl2p)
- SSB2 (Hsp70 family ATPase SSB2)
- HSP82 (Hsp90 family chaperone HSP82)
- MAS1 (mitochondrial processing peptidase)
- SAM50 (SAM complex subunit SAM50)
- SRO9 (Sro9p)
- RVB2 (RuvB family ATP-dependent DNA helicase reptin)
- TMA108 (Tma108p)
- DHH1 (DExD/H-box ATP-dependent RNA helicase DHH1)
- MLP1 (Mlp1p)
- RPL16A (60S ribosomal protein uL13 RPL16A)
- ULP2 (SUMO protease ULP2)
- SDA1 (Sda1p)
- ECM29 (Ecm29p)
- UBP3 (mRNA-binding ubiquitin-specific protease UBP3)
- ORC1 (origin recognition complex subunit 1)
- CFT1 (cleavage/polyadenylation factor CFT1)
- VAM6 (Vam6p)
- YNCL0033C (tRNA-Ile)
